PD233481
Homo sapiens, Probes & Drugs

Targets (6):
- ALDH1A1 (aldehyde dehydrogenase 1 family member A1): biochemical pActivity 5.05
- AMPC: biochemical pActivity 4.05
- HPGD (15-hydroxyprostaglandin dehydrogenase): biochemical pActivity 5.55
- NPC1 (NPC intracellular cholesterol transporter 1): biochemical pActivity 5.55
- RAB9A (RAB9A, member RAS oncogene family): biochemical pActivity 6.0
- SMN1 (survival of motor neuron 1, telomeric): biochemical pActivity 4.65
